Organism: Homo sapiens
Source: Gene Ontology annotations
Aspect: biological process
Evidence codes: IBA biological aspect of ancestor; IEA electronic annotation; ISS sequence or structural similarity

Genes annotated directly (4):
- DAAM2 (dishevelled associated activator of morphogenesis 2): involved in, ISS; IEA
- DRAXIN (dorsal inhibitory axon guidance protein): involved in, ISS; IBA; IEA
- GDNF (glial cell derived neurotrophic factor): involved in, ISS (part of embryonic organ development); IEA
- PROX1 (prospero homeobox 1): involved in, ISS PMID:11789987

Further genes annotated to more specific terms (3):
LHX5, LHX1, MDGA1

GO term: dorsal spinal cord development
The process whose specific outcome is the progression of the dorsal region of the spinal cord over time, from its formation to the mature structure. The dorsal region of the mature spinal cord contains neurons that process and relay sensory input.
Identifier: GO:0021516
Parent terms: is a animal gross anatomical part developmental process; part of spinal cord development
Child terms with annotated genes: spinal cord association neuron differentiation (3)
